Organism: Canis lupus familiaris
Source: Gene Ontology annotations
Aspect: biological process
Evidence codes: IBA biological aspect of ancestor; IEA electronic annotation

Genes annotated directly (1):
- CYLD (CYLD lysine 63 deubiquitinase): involved in, IBA

Genes annotated directly: involved in, IEA (20):
- SHMT2 (serine hydroxymethyltransferase 2)
- USP13 (ubiquitin specific peptidase 13)
- FUNDC2 (FUN14 domain containing 2)
- OTUD7B (OTU deubiquitinase 7B)
- SPATA2 (spermatogenesis associated 2)
- STAMBP (STAM binding protein)
- PSMD14 (proteasome 26S subunit, non-ATPase 14)
- USP20 (ubiquitin specific peptidase 20)
- OTUD4 (OTU deubiquitinase 4)
- OTUD7A (OTU deubiquitinase 7A)
- OTUD1 (OTU deubiquitinase 1)
- ABRAXAS1 (abraxas 1, BRCA1 A complex subunit)
- USP8 (ubiquitin specific peptidase 8)
- USP25 (ubiquitin specific peptidase 25)
- OTUB2 (OTU deubiquitinase, ubiquitin aldehyde binding 2)
- OTUD5 (OTU deubiquitinase 5)
- YOD1 (YOD1 deubiquitinase)
- STAMBPL1 (STAM binding protein like 1)
- LOC610150 (lys-63-specific deubiquitinase BRCC36-like)
- ABRAXAS2 (abraxas 2, BRISC complex subunit)

GO term: protein K63-linked deubiquitination
A protein deubiquitination process in which a K63-linked ubiquitin chain, i.e. a polymer of ubiquitin formed by linkages between lysine residues at position 63 of the ubiquitin monomers, is removed from a protein.
Identifier: GO:0070536
Parent terms: is a protein deubiquitination
